Shallow Orbits
Homo sapiens, Harmonizome dataset DisGeNET Gene-Phenotype Associations

Reduced depth of the orbits associated with prominent-appearing ocular globes. (Human Phenotype Ontology, HP_0000586)

Link: https://www.disgenet.org/browser/0/1/0/C1865244
Set type: phenotype
Association: gene-phenotype associations curated from genetic association studies
Measurement: genetic association by data aggregation from genome-wide association and other genetic association studies

Genes (19):
ADAMTS10 BRPF1 CNTNAP1 ESCO2 FBN1 FGFR1 FGFR2 FLNB HNRNPK KCNJ6 MITF NFIX P4HB PLAGL1 PLOD3 SERPINH1 SETBP1 SHPK TWIST1
